Organism: Homo sapiens
Source: Alliance of Genome Resources disease annotations
Evidence codes: IAGP association of genotype and phenotype

Associated genes (1):
- LRIF1 (ligand dependent nuclear receptor interacting factor 1): implicated, IAGP

Disease: facioscapulohumeral muscular dystrophy 3
A facioscapulohumeral muscular dystrophy characterized by adult onset of proximal muscle weakness affecting the face, neck, scapular muscles, and upper and lower limbs that has material basis in the combination of a homozygous mutation in the LRIF1 gene on chromosome 1p13 and presence of a haplotype on chromosome 4 that is permissive for DUX4 expression.
Identifier: DOID:0060917
Synonyms: facioscapulohumeral muscular dystrophy 3, digenic; facioscapulohumeral muscular dystrophy type 3; FSHD3
Parent terms: is a digenic disease; is a facioscapulohumeral muscular dystrophy
